Organism: Homo sapiens
Source: Enrichr library Enrichr Libraries Most Popular Genes
Set type: genes that appear most often in gene set libraries or data types
Resource: http://amp.pharm.mssm.edu/Enrichr

Genes (105):
ABO, AQP7, BMP10, BUB3, CANX, CCL2, CCNA2, CD14, CDC20, COL19A1, COPS5, COX6A2, CS, CSNK2B, CYP11A1, CYP2E1, DDX39A, DEK, DRG1, ELAVL2, EPHB2, FEN1, FNTB, FOSL1, FOXM1,
GJB5, GLE1, GRIK5, H2AZ1, HAT1, HNF1A, HNRNPA2B1, HNRNPAB, HNRNPC, HNRNPD, HNRNPR, HNRNPU, HTR4, HTR7, ILF2, ITIH4, KARS1, KHDRBS1, KRT2, KRT33A, KRT86, MAGEA9, MC5R, MCM2, MCM3,
MCM6, MDH1, METAP1, MPP2, MSX1, NACA, NONO, NUCLEOLIN, P2RY10, PAX6, PAX9, PAXIP1, PCNA, PDGFRA, PHF10, PLEKHB1, PLK1, POLR2K, PRPF8, PSG1, RAD23A, RAD51D, RAN, RFC4, RREB1,
RRM1, RXRG, SERPINA4, SET, SIX6, SLC22A6, SLC25A3, SLC2A1, SLC30A3, SLC4A3, SLC6A2, SNRNP200, SNRPA, SNRPE, SRSF2, SRSF9, SSBP1, STARD7, SULT4A1, SUMO1, SUMO2, TARDBP, TBX19, TBXT, TIAL1,
TNFRSF25, XPO7, YWHAQ, ZNF157, ZWINT

Gene set: MSigDB Computational
